# ZNF695 (zinc finger protein 695)

Organism: Homo sapiens
Source: ChEA3 tissue library, brain
Content: genes co-expressed with the factor in samples of this tissue

Co-expressed genes (300):
PAX6, H2AZ1, PTP4A1P4, RP11-12P19.2, NASP, RP11-93I21.2, RP1-3E10.2, HELLS, EXOSC8, SRSF7, HMGN2, UBE2T, HMGB2, TMSB15A, GGT6, MAD2L1, NPM1, ANXA8, CKS2, CHD7, ORC6, HMGB1, ILF2, SRSF3, SRSF10,
CENPK, EZH2, HMGB3, MTATP6P18, SNTN, RP11-515E23.1, SPC24, GJC1, UBE2C, ZNF286A, GMNN, GLI3, CHEK1, H3P6, SUMO1, ARID4B, SNRPE, AP003068.18, MARK3P1, BIRC5, SACK1F, SKA2, EFCAB3, CKS1B, AURKB,
COA1, FANCD2, CENPU, IYD, SNRPD1, TRA2A, NPM1P47, ZNF738, MEIOC, HAUS8, STRN3, RAN, CASP2, PCNA, SNRPG, HMGN3, MTPAP, CENPW, RBMX, CLSPN, BLM, TMPRSS11B, SUMO2, NUSAP1, CENPN,
TP53, ZNF43, HAUS1, BSND, NOP58, MTCO2P2, ZNF556, BARD1, ZNF814, UNC93B2, SCIN, C8orf74, CDC26, NME1, RP11-113D6.10, SLC5A1, VRK1, HMGB1P5, IQCK, C2orf68, CHAF1B, AMD1P4, TMEM105, HNRNPR, PTTG1,
HJURP, DMC1, RP13-34L8.8, AP002962.1, TFAP2C, SNRPD2, RP13-324D24.1, RP1-139G21.4, IGHVIII-67-3, IGHD3OR15-3A, IGHD3OR15-3B, TSPY12P, REXO1L9P, IGHVII-65-1, GU182360.3, AC005042.1, AC006499.9, AC008622.1, AC010518.2, AC011380.1, AC012363.1, AC016734.1, AC022210.1, AC026449.1, AC055866.1,
AC063956.1, AC063956.2, AC069499.1, AC073130.2, AC098784.1, AC104581.1, AC105009.1, AL135842.1, AL138751.1, AL158839.1, AL162426.1, AL356135.1, AP001888.1, CH17-184J24.5, CR759815.1, CR847794.1, CT476828.15, CT476828.7, CT476828.8, GU182339.12, GU182339.6, GU182343.5, GU182347.12, GU182352.6, GU182354.3,
GU182354.5, GU182358.3, IGHD1-1, IGHD1-14, IGHD1-20, IGHD1-26, IGHD1-7, IGHD1OR15-1A, IGHD1OR15-1B, IGHD2-15, IGHD2-2, IGHD2-21, IGHD2-8, IGHD3-16, IGHD3-22, IGHD3-3, IGHD3-9, IGHD4-11, IGHD4-17, IGHD4-23, IGHD4-4, IGHD4OR15-4A, IGHD4OR15-4B, IGHD5-12, IGHD5-18,
IGHD5-24, IGHD5-5, IGHD5OR15-5A, IGHD5OR15-5B, IGHD6-13, IGHD6-19, IGHD6-25, IGHD6-6, IGHD7-27, IGHVIII-22-2, MICG, NMTRS-TGA3-1, RP1-66C13.2, RP11-145M9.2, RP11-157B13.10, RP11-324E6.8, RP11-467N20.8, RP4-655C5.7, RP6-166C19.18, RP6-166C19.23, TEX28P1, TEX28P2, TRBD1, TRDD1, TRDD2,
TRDD3, USP9YP24, VN1R105P, WI2-1043J20.1, XXBAC-BCX105G6.11, ZNF736P12Y, IGHJ1P, GU182353.5, GU182355.5, IGHD2OR15-2A, IGHD2OR15-2B, IGLV3-30, RPS3, RP5-1021I20.7, RP11-1437A8.2, RP11-432M8.4, RP11-395E19.5, RP11-56L13.6, RP11-564H18.1, KRT18P53, RP11-586K12.7, ELOCP12, ELOCP6, TSPY16P, AC007322.5,
CH17-184J24.3, CH17-184J24.4, CH17-220P3.1, CH17-220P3.2, CH17-220P3.3, AL049872.1, RP11-32B5.4, AC018902.1, MTND1P1, RP11-453N3.7, RP11-651H2.1, HSFY7P, HSFY8P, RP11-434J24.3, LL22NC03-102D1.16, IGHVIII-26-1, IGKV2-36, LCE3B, IGHV1-14, TRBJ2-1, IGHVII-67-1, TSPY18P, TSPY19P, RP11-552E4.4, TSPY21P,
CTD-2554C21.2, RP11-373F14.1, ELOCP35, CTD-3216D2.4, MTND2P3, RP11-468N14.3, IGLJ4, RP11-147B8.3, RP11-163I18.2, IGLVVI-22-1, RP11-429G17.2, IGHV3-65, AC010518.3, ZYXP1, IGHJ2P, IGHVIII-67-2, KRTAP9-10P, RP6-166C19.17, RP6-166C19.20, CTD-2526L21.2, AC009121.1, RP11-373F14.2, IGKV2-4, AC003958.6, RP11-118E9.1,
RP11-790L1.3, RP11-27G13.5, AC078974.2, RP11-448N11.3, DUX4L1, DUX4L2, DUX4L3, DUX4L5, DUX4L6, CDY2B, IGKV7-3, RP1-43O17.2, RP11-443C10.3, RP11-390C19.1, RP11-485B17.3, RPL37P21, GU182338.2, IGKV2D-36, IGHV3-54, RP11-303G3.10, RP11-313I2.8, IGKV2-18, TRBJ1-4, RP11-417P24.1, RP11-413N13.1
